Organism: Homo sapiens
Source: Harmonizome dataset GO Biological Process Annotations 2023
Set type: biological process
Association: gene-biological process associations from curated gene annotations
Measurement: association by literature curation

Genes (22):
- ANAPC10 (anaphase promoting complex subunit 10)
- UBE2S (ubiquitin conjugating enzyme E2 S)
- CDC26 (cell division cycle 26)
- ECRG4 (ECRG4 augurin precursor)
- CDC20B (cell division cycle 20B)
- CDC27 (cell division cycle 27)
- ANAPC1 (anaphase promoting complex subunit 1)
- FZR1 (fizzy and cell division cycle 20 related 1)
- CDC16 (cell division cycle 16)
- CUL3 (cullin 3)
- ANAPC13 (anaphase promoting complex subunit 13)
- ANAPC16 (anaphase promoting complex subunit 16)
- ANAPC11 (anaphase promoting complex subunit 11)
- ANAPC2 (anaphase promoting complex subunit 2)
- ANAPC5 (anaphase promoting complex subunit 5)
- ANAPC15 (anaphase promoting complex subunit 15)
- ANAPC7 (anaphase promoting complex subunit 7)
- CDC23 (cell division cycle 23)
- FBXO31 (F-box protein 31)
- UBE2C (ubiquitin conjugating enzyme E2 C)
- CDC20 (cell division cycle 20)
- ANAPC4 (anaphase promoting complex subunit 4)

Set: anaphase-promoting complex-dependent catabolic process
The chemical reactions and pathways resulting in the breakdown of a protein or peptide by hydrolysis of its peptide bonds, initiated by the covalent attachment of ubiquitin, with ubiquitin-protein ligation catalyzed by the anaphase-promoting complex, and mediated by the proteasome. (Gene Ontology, GO_0031145)
Link: http://amigo.geneontology.org/amigo/term/GO_0031145
